MP_THYMUS_HYPERPLASIA
Mus musculus, MSigDB 2026.2.Mm, Mammalian Phenotype Ontology

increase in the number of normal cells in normal arrangement in the thymus, typically resulting in increased size

Exact source: MP:0000708

Members (29):
Zfp14 Klf13 Lcn2 Ttc9 Il10 Cish Vdr Sit1 Bhlhe40 Lgals9 Pttg1 Soat1 Cdkn1b Zfp871 Tnfsf10 Cdkn2c Cyld Rnasel Foxn1 Nfatc2 Stk4 Ptpn22 Il2rg Tbata Cdkn2a
Sac3d1 Adrm1 Erap1 H2-Aa
